# Eplp

Organism: Caenorhabditis elegans
Source: WormBase anatomy annotations

embryonic cell

Genes expressed here (13):
- B0228.7 (S-methyl-5'-thioadenosine phosphorylase): uncertain, WBPaper00002318
- elt-2 (Transcription factor elt-2): WBPaper00040986; WBPaper00003129
- F22B7.9 (uncharacterized protein): WBPaper00002318
- F53H8.3 (Major facilitator superfamily (MFS) profile domain-containing protein): WBPaper00005281
- hcp-3 (Histone H3-like centromeric protein hcp-3): uncertain, WBPaper00005281
- hlh-2 (Helix-loop-helix protein hlh-2): WBPaper00002826
- med-1 (GATA-type domain-containing protein): WBPaper00004636
- nhr-79 (Nuclear hormone receptor family member nhr-79;Nuclear receptor domain-containing protein): WBPaper00040986; WBPaper00005281
- pha-4 (Defective pharyngeal development protein 4): WBPaper00040986; WBPaper00002565; WBPaper00031983
- rsks-1 (Ribosomal protein S6 kinase beta): WBPaper00005281
- srh-2 (G protein-coupled receptor;Serpentine Receptor, class H): WBPaper00002197
- tlp-1 (Zinc finger protein tlp-1): WBPaper00040986; WBPaper00040108
- unc-32 (V-type proton ATPase 116 kDa subunit a 1): WBPaper00002318

Genes expressed here: WBPaper00040986 (36):
zip-9, F16B12.6, myrf-2, C25D7.10, mel-28, nhr-69, ceh-21, eef-1A.1, pbrm-1, lgmn-1, fkh-4, lin-26, T22C8.3, ges-1, dhhc-10, saeg-2, swsn-7, dpy-31, lin-13, nob-1, hmg-1.2, nhr-49, tbx-11, die-1, egl-27,
tps-2, sma-9, elt-6, ceh-41, sup-37, cdc-5L, nhr-68, tbx-9, rbm-26, pgp-2, attf-2

Identifier: WBbt:0006496
Parent terms: is a E lineage cell; is a embryonic cell
